# positive regulation of DNA-templated transcription

Organism: Xenopus tropicalis
Source: Gene Ontology annotations
Aspect: biological process
Evidence codes: IBA biological aspect of ancestor; IEA electronic annotation; ISS sequence or structural similarity

Any process that activates or increases the frequency, rate or extent of cellular DNA-templated transcription.

Genes annotated directly (6):
- atxn7l3 (ataxin 7-like 3): acts upstream of or within, IEA | involved in, IBA
- eny2 (enhancer of yellow 2 homolog): acts upstream of or within, IEA; ISS
- id2 (inhibitor of DNA binding 2): acts upstream of or within, ISS (has input UniProtKB:P35428)
- ilf2 (interleukin enhancer binding factor 2): acts upstream of or within, ISS | involved in, IBA
- tbx6 (T-box 6): acts upstream of or within, IEA; ISS
- usp16 (ubiquitin specific peptidase 16): acts upstream of or within, ISS; IEA | involved in, IBA

Genes annotated directly: acts upstream of or within, IEA (81):
bmp4, bmp7, chd8, churc1, coe3l, ebf1, ebf3, elf1, elf2, eomes, etv1, etv4, foxk2, gata4, gata5, gata6, gpbp1, gpbp1l1, hmbox1, hnf1a, hnf1b, hnf4a, hnf4b, hnf4g, irf7,
kat5, kat8, kdm5a, klf15, klf15.2, klf17, klf2, klf4, klf7, LOC101731994, LOC101732669, LOC101732856, LOC108648851, maz, mef2a, mef2c, mef2d, mga, msl1, nfia, nfib, nfic, nfix, nr3c1, phip,
prdm4, rnf10, runx1, runx2, runx3, rybp, stat3, stat3.2, tbr1, tbx1, tbx15, tbx18, tbx2, tbx20, tbx21, tbx22, tbx3, tbx4, tbx5, tbxt, tbxt.2, tfeb, thra, thrb, vezf1,
yaf2, zbtb17, zfhx3, zfhx4, znf341, znf410

Genes annotated directly: acts upstream of or within, ISS (33):
cited2 crebl2 dnajc2 egr1 foxa2 foxc2 foxf1 foxi1 foxi3 foxi3.2 foxj2 foxo1 irx1 irx2 irx3 kdm8 ldb1 mad2l2 pax3 pbx1 pou2f1 pou5f3.2 prdm10 prmt1 setd3
sia1 sox10 sox17a sox2 sox9 wac wnt11 zic3

Genes annotated directly: involved in, IBA (34):
- afap1l2 (actin filament associated protein 1 like 2)
- arid1a (AT-rich interaction domain 1A)
- arid1b (AT-rich interaction domain 1B)
- bicra (BRD4 interacting chromatin remodelling complex associated protein)
- bicral (BRD4 interacting chromatin remodelling complex associated protein like)
- cxxc1 (CXXC finger protein 1)
- dyrk1a (dual specificity tyrosine-(Y)-phosphorylation regulated kinase 1A)
- dyrk1a.2 (dual-specificity tyrosine-(Y)-phosphorylation regulated kinase 1A, gene 2)
- edrf1 (erythroid differentiation regulatory factor 1)
- gpatch3 (G-patch domain containing 3)
- ing1 (inhibitor of growth family member 1)
- ing2 (inhibitor of growth family member 2)
- kmt2a (lysine methyltransferase 2A)
- kmt2b (lysine methyltransferase 2B)
- lbh (limb bud and heart development)
- med30 (mediator complex subunit 30)
- mllt1 (MLLT1 super elongation complex subunit)
- mllt11 (MLLT11, transcription factor 7 cofactor)
- mllt3 (MLLT3 super elongation complex subunit)
- msantd1 (Myb/SANT-like DNA-binding domain containing 1)
- myrf (myelin regulatory factor)
- myrfl (myelin regulatory factor like)
- ndp (norrin cystine knot growth factor NDP)
- nup85 (nucleoporin 85kDa)
- rps6ka1 (ribosomal protein S6 kinase A1)
- sfr1 (SWI5-dependent homologous recombination repair protein 1)
- smarcc1 (SWI/SNF related BAF chromatin remodeling complex subunit C1)
- smarcc2 (SWI/SNF related BAF chromatin remodeling complex subunit C2)
- tp53inp1 (tumor protein p53 inducible nuclear protein 1)
- tp53inp2 (tumor protein p53 inducible nuclear protein 2)
- trip4 (thyroid hormone receptor interactor 4)
- wbp2 (WW domain binding protein 2)
- wbp2nl (WBP2 N-terminal like)
- znf318 (zinc finger protein 318)

Further genes annotated to more specific terms (289):
tfcp2, bcl9l, crtc2, srebf2, crx, med25, sall1, tfap2b, nrip1, cdc73, ubtf, usf3, znf750, nfatc3, kdm1a, rax2, rela, jund.2, smarca2, asxl2, nfat5, nr2c2, tet3, sox14, irf9,
irf5, ppard, bclaf3, lpin3, sox18, hipk2, olig3, tef, psmc6, lrp6, atxn7, ep300, isl1, kmt2d, sp7, zfpm1, med1l, meis2, ncoa6, gata3, neurod2, olig1, lmo4, rxra, pwp1,
meis3, wdr75, bhlha15, gabpb1, vegfd, neurog3, cdk13, ell3, tp53, hoxc5, nfkb2, hoxb4, pax6, atoh8, ssbp2, ss18, lrp5, meis1, zeb2, tet2, irf4, tfap2e, gmeb2, sox7, cdx1,
myocd, sox11, nr1h4, wdr82, mcidas, lmo1, ncoa1, pknox1, ssbp4, abhd14b, ccnt1, atoh1, spag8, ldb2, asxl3, myog, rxrg, sox21, btbd18, myos, med13, asb4, kat2a, olig2, med24,
mlx, chuk, tcf21, pparg, maml1, rxrb, larp7, maml2, kat2b, utp15, maml3, sox15, pbx2, ppargc1b, tp53bp1, irf3, relb, ss18l1, tcf20, zfpm2, wwtr1, zmiz1, smad2, nap1l1, lpin2,
neurod1, dhx33, isl2, akirin1, nfatc4, gtf2f1, gmeb1, casz1, mtf1, mrtfa, atoh7, nr1h2, sox17b, ccnk, ssbp3, crtc1, dhx9, LOC101730723, irf8, srf, crtc3, leo1, tp73, pax6l, jup,
sub1, nfatc2ip, ell, hnrnpu, pdx1, e4f1, paxbp1, vdr, mrtfb, lmo2, nhlh2, tox4, nr1i3, irf10, tbl1xr1, wnt8b, kansl3, LOC101734916, mybl1, foxh1, mcrs1, ikbkb, sox1, phox2a, gata1,
sbno2, fubp3, foxc1, npm1, neurog1, nkx2-1, lpin1, ccnc, nyap2, rnf4, nr1d2, b3gnt3, myb, rbpj, meox2, bhlhe22, hlf, bclaf1, nfatc2, jun, thrap3, ppara, hoxa4, ankrd35, akirin2,
dbp, neurod4, dcaf6, med12, rfxank, abra, med19, nr1i2, ciita, LOC116409531, med18, ccdc71l, bhlhe23, sox4, gpat3, LOC116407984, smad3, bcl11b, taf3, nr2e3, bcl9, lmo3, yap1, ppargc1a, wnt8a,
ncoa3, bmpr2, cdk12, stat6, mybl2, rel, nr1h5, smarca4, cytl1, ar, olig4, grhl2, tfap2c, paxip1, ocel1.2, gli1, cdk9, max, gata2, supt16h, rax, bptf, smarcad1, anks6, pcbp3,
nhlh1, tfap2d, sox3, nkx2-4, asxl1, brca1, jund, atmin, phox2b, pprc1, zmiz2, hoxd4, setd4, ell2, crebbp, irf6, mkrn2, pknox2, nfkb1, tfap2a, irf6.2, ccnt2, ctnnb1, neurod6, calcoco1,
lmo4.2, ice2, kmt2c, junb, sox12, inhba, tp63, neurog2, gabpb2, ptma, pbx3, usf2, nr1d1, med16

Identifier: GO:0045893
Synonyms: positive regulation of cellular transcription, DNA-dependent; positive regulation of transcription, DNA-dependent; positive regulation of transcription, DNA-templated; up regulation of transcription, DNA-dependent; up-regulation of transcription, DNA-dependent; upregulation of transcription, DNA-dependent
Parent terms: is a regulation of DNA-templated transcription; is a positive regulation of RNA biosynthetic process
Regulates: positively regulates DNA-templated transcription
Child terms with annotated genes: positive regulation of DNA-templated transcription, elongation (17); positive regulation of transcription by RNA polymerase I (6); positive regulation of transcription by RNA polymerase II (314); positive regulation of transcription by RNA polymerase III (1); positive regulation of miRNA transcription (2); positive regulation of DNA-templated transcription initiation (6)
